# Glutamine deficiency congenital

Organism: Homo sapiens
Source: Enrichr library Rare Diseases GeneRIF Gene Lists
Set type: genes associated with a disease
Resource: https://www.ncbi.nlm.nih.gov/gene/about-generif

Genes (10):
ASNS, CBLIF, CYP11B1, CYP21A2, DHODH, F7, GALK1, GLUL, POU1F1, SI
